Organism: Homo sapiens
Source: GTRD 20.06 (part 2 of 4)
Method: at least one ChIP-seq meta-cluster of the factor in the promoter, -1000 to +100 bp from the transcription start site

Bound genes, continued:
ENSG00000204894, ENSG00000205100, ENSG00000205464, ENSG00000205622, ENSG00000205955, ENSG00000206144, ENSG00000211513, ENSG00000211678, ENSG00000211808, ENSG00000212371, ENSG00000212769, ENSG00000212789, ENSG00000212978, ENSG00000212994, ENSG00000213025, ENSG00000213046, ENSG00000213108, ENSG00000213137, ENSG00000213148, ENSG00000213189, ENSG00000213204, ENSG00000213228, ENSG00000213264, ENSG00000213386, ENSG00000213433,
ENSG00000213540, ENSG00000213558, ENSG00000213560, ENSG00000213561, ENSG00000213904, ENSG00000214031, ENSG00000214067, ENSG00000214199, ENSG00000214297, ENSG00000214581, ENSG00000214825, ENSG00000214826, ENSG00000214886, ENSG00000214890, ENSG00000215067, ENSG00000215146, ENSG00000215263, ENSG00000215351, ENSG00000215381, ENSG00000215452, ENSG00000215467, ENSG00000215480, ENSG00000216324, ENSG00000216360, ENSG00000216364,
ENSG00000216621, ENSG00000216775, ENSG00000216913, ENSG00000217067, ENSG00000217078, ENSG00000217094, ENSG00000217404, ENSG00000217416, ENSG00000217495, ENSG00000217566, ENSG00000217718, ENSG00000217746, ENSG00000217783, ENSG00000217897, ENSG00000218428, ENSG00000218499, ENSG00000218732, ENSG00000218757, ENSG00000218890, ENSG00000218965, ENSG00000219392, ENSG00000219491, ENSG00000220660, ENSG00000220739, ENSG00000220949,
ENSG00000221406, ENSG00000221571, ENSG00000222438, ENSG00000222515, ENSG00000222736, ENSG00000222974, ENSG00000223298, ENSG00000223375, ENSG00000223401, ENSG00000223402, ENSG00000223403, ENSG00000223473, ENSG00000223478, ENSG00000223513, ENSG00000223514, ENSG00000223516, ENSG00000223559, ENSG00000223650, ENSG00000223653, ENSG00000223734, ENSG00000223745, ENSG00000223815, ENSG00000223866, ENSG00000223884, ENSG00000224007,
ENSG00000224040, ENSG00000224078, ENSG00000224134, ENSG00000224159, ENSG00000224172, ENSG00000224231, ENSG00000224238, ENSG00000224289, ENSG00000224295, ENSG00000224341, ENSG00000224407, ENSG00000224431, ENSG00000224447, ENSG00000224465, ENSG00000224467, ENSG00000224471, ENSG00000224505, ENSG00000224548, ENSG00000224556, ENSG00000224589, ENSG00000224611, ENSG00000224616, ENSG00000224647, ENSG00000224786, ENSG00000224829,
ENSG00000224830, ENSG00000224851, ENSG00000224896, ENSG00000224897, ENSG00000224927, ENSG00000224962, ENSG00000225039, ENSG00000225098, ENSG00000225138, ENSG00000225173, ENSG00000225192, ENSG00000225329, ENSG00000225392, ENSG00000225407, ENSG00000225413, ENSG00000225427, ENSG00000225506, ENSG00000225510, ENSG00000225511, ENSG00000225727, ENSG00000225742, ENSG00000225746, ENSG00000225770, ENSG00000225779, ENSG00000225787,
ENSG00000225839, ENSG00000225898, ENSG00000225904, ENSG00000225969, ENSG00000225984, ENSG00000225992, ENSG00000226030, ENSG00000226043, ENSG00000226133, ENSG00000226147, ENSG00000226186, ENSG00000226193, ENSG00000226220, ENSG00000226243, ENSG00000226285, ENSG00000226356, ENSG00000226396, ENSG00000226427, ENSG00000226435, ENSG00000226445, ENSG00000226540, ENSG00000226632, ENSG00000226664, ENSG00000226747, ENSG00000226766,
ENSG00000226767, ENSG00000226790, ENSG00000226803, ENSG00000226853, ENSG00000226970, ENSG00000227028, ENSG00000227036, ENSG00000227055, ENSG00000227073, ENSG00000227087, ENSG00000227110, ENSG00000227118, ENSG00000227123, ENSG00000227205, ENSG00000227215, ENSG00000227245, ENSG00000227288, ENSG00000227295, ENSG00000227361, ENSG00000227508, ENSG00000227532, ENSG00000227538, ENSG00000227540, ENSG00000227543, ENSG00000227573,
ENSG00000227581, ENSG00000227586, ENSG00000227623, ENSG00000227634, ENSG00000227671, ENSG00000227765, ENSG00000227832, ENSG00000227907, ENSG00000227953, ENSG00000227992, ENSG00000228007, ENSG00000228015, ENSG00000228020, ENSG00000228027, ENSG00000228034, ENSG00000228044, ENSG00000228065, ENSG00000228134, ENSG00000228175, ENSG00000228181, ENSG00000228196, ENSG00000228231, ENSG00000228236, ENSG00000228242, ENSG00000228303,
ENSG00000228327, ENSG00000228372, ENSG00000228393, ENSG00000228404, ENSG00000228420, ENSG00000228499, ENSG00000228611, ENSG00000228624, ENSG00000228657, ENSG00000228667, ENSG00000228683, ENSG00000228702, ENSG00000228703, ENSG00000228782, ENSG00000228791, ENSG00000228903, ENSG00000228956, ENSG00000228958, ENSG00000229036, ENSG00000229052, ENSG00000229140, ENSG00000229167, ENSG00000229186, ENSG00000229212, ENSG00000229228,
ENSG00000229237, ENSG00000229288, ENSG00000229289, ENSG00000229388, ENSG00000229401, ENSG00000229497, ENSG00000229590, ENSG00000229642, ENSG00000229658, ENSG00000229664, ENSG00000229700, ENSG00000229715, ENSG00000229742, ENSG00000229815, ENSG00000229931, ENSG00000229948, ENSG00000229970, ENSG00000229976, ENSG00000230021, ENSG00000230026, ENSG00000230056, ENSG00000230067, ENSG00000230091, ENSG00000230119, ENSG00000230137,
ENSG00000230185, ENSG00000230198, ENSG00000230212, ENSG00000230216, ENSG00000230280, ENSG00000230295, ENSG00000230330, ENSG00000230331, ENSG00000230337, ENSG00000230418, ENSG00000230434, ENSG00000230459, ENSG00000230474, ENSG00000230502, ENSG00000230526, ENSG00000230585, ENSG00000230593, ENSG00000230626, ENSG00000230630, ENSG00000230681, ENSG00000230914, ENSG00000230939, ENSG00000231071, ENSG00000231079, ENSG00000231123,
ENSG00000231150, ENSG00000231162, ENSG00000231276, ENSG00000231294, ENSG00000231296, ENSG00000231300, ENSG00000231331, ENSG00000231362, ENSG00000231461, ENSG00000231471, ENSG00000231533, ENSG00000231547, ENSG00000231550, ENSG00000231643, ENSG00000231646, ENSG00000231655, ENSG00000231706, ENSG00000231747, ENSG00000231770, ENSG00000231809, ENSG00000231840, ENSG00000231856, ENSG00000231884, ENSG00000231923, ENSG00000231931,
ENSG00000231933, ENSG00000231942, ENSG00000231967, ENSG00000231976, ENSG00000232022, ENSG00000232044, ENSG00000232046, ENSG00000232098, ENSG00000232142, ENSG00000232185, ENSG00000232298, ENSG00000232334, ENSG00000232342, ENSG00000232375, ENSG00000232482, ENSG00000232486, ENSG00000232492, ENSG00000232568, ENSG00000232608, ENSG00000232687, ENSG00000232702, ENSG00000232713, ENSG00000232722, ENSG00000232725, ENSG00000232855,
ENSG00000232908, ENSG00000232916, ENSG00000232928, ENSG00000232999, ENSG00000233183, ENSG00000233246, ENSG00000233272, ENSG00000233333, ENSG00000233383, ENSG00000233460, ENSG00000233464, ENSG00000233476, ENSG00000233482, ENSG00000233491, ENSG00000233499, ENSG00000233531, ENSG00000233541, ENSG00000233626, ENSG00000233648, ENSG00000233656, ENSG00000233727, ENSG00000233766, ENSG00000233797, ENSG00000233806, ENSG00000233827,
ENSG00000233854, ENSG00000233975, ENSG00000233996, ENSG00000234020, ENSG00000234062, ENSG00000234104, ENSG00000234115, ENSG00000234117, ENSG00000234350, ENSG00000234354, ENSG00000234502, ENSG00000234509, ENSG00000234569, ENSG00000234624, ENSG00000234685, ENSG00000234695, ENSG00000234724, ENSG00000234775, ENSG00000234890, ENSG00000234925, ENSG00000234961, ENSG00000235043, ENSG00000235050, ENSG00000235052, ENSG00000235082,
ENSG00000235151, ENSG00000235200, ENSG00000235286, ENSG00000235290, ENSG00000235303, ENSG00000235354, ENSG00000235371, ENSG00000235410, ENSG00000235416, ENSG00000235463, ENSG00000235469, ENSG00000235586, ENSG00000235689, ENSG00000235733, ENSG00000235782, ENSG00000235808, ENSG00000235819, ENSG00000235967, ENSG00000236012, ENSG00000236056, ENSG00000236086, ENSG00000236152, ENSG00000236187, ENSG00000236327, ENSG00000236360,
ENSG00000236430, ENSG00000236480, ENSG00000236493, ENSG00000236527, ENSG00000236540, ENSG00000236703, ENSG00000236741, ENSG00000236822, ENSG00000236890, ENSG00000236963, ENSG00000237053, ENSG00000237054, ENSG00000237074, ENSG00000237077, ENSG00000237085, ENSG00000237173, ENSG00000237298, ENSG00000237350, ENSG00000237373, ENSG00000237383, ENSG00000237389, ENSG00000237415, ENSG00000237428, ENSG00000237436, ENSG00000237514,
ENSG00000237522, ENSG00000237606, ENSG00000237632, ENSG00000237643, ENSG00000237646, ENSG00000237728, ENSG00000237749, ENSG00000237754, ENSG00000237835, ENSG00000237844, ENSG00000237854, ENSG00000237861, ENSG00000237887, ENSG00000237923, ENSG00000237938, ENSG00000237945, ENSG00000237956, ENSG00000237970, ENSG00000237978, ENSG00000237980, ENSG00000238013, ENSG00000238022, ENSG00000238063, ENSG00000238072, ENSG00000238123,
ENSG00000238137, ENSG00000238139, ENSG00000238220, ENSG00000238324, ENSG00000238842, ENSG00000239238, ENSG00000239332, ENSG00000239351, ENSG00000239528, ENSG00000239696, ENSG00000239706, ENSG00000239828, ENSG00000239899, ENSG00000239969, ENSG00000240050, ENSG00000240231, ENSG00000240412, ENSG00000240520, ENSG00000240524, ENSG00000240622, ENSG00000240875, ENSG00000240934, ENSG00000240974, ENSG00000241073, ENSG00000241103,
ENSG00000241526, ENSG00000241572, ENSG00000241673, ENSG00000241879, ENSG00000242094, ENSG00000242097, ENSG00000242162, ENSG00000242262, ENSG00000242358, ENSG00000242390, ENSG00000242507, ENSG00000242520, ENSG00000242683, ENSG00000242687, ENSG00000242756, ENSG00000242759, ENSG00000242814, ENSG00000242990, ENSG00000243024, ENSG00000243044, ENSG00000243287, ENSG00000243501, ENSG00000243831, ENSG00000243939, ENSG00000244009,
ENSG00000244036, ENSG00000244157, ENSG00000244167, ENSG00000244239, ENSG00000244255, ENSG00000244265, ENSG00000244371, ENSG00000244382, ENSG00000244490, ENSG00000244513, ENSG00000244538, ENSG00000244541, ENSG00000244556, ENSG00000244560, ENSG00000244627, ENSG00000244641, ENSG00000244649, ENSG00000244879, ENSG00000245261, ENSG00000245322, ENSG00000245526, ENSG00000245694, ENSG00000245750, ENSG00000245904, ENSG00000245958,
ENSG00000245970, ENSG00000246095, ENSG00000246334, ENSG00000246889, ENSG00000247311, ENSG00000247699, ENSG00000247735, ENSG00000247853, ENSG00000247903, ENSG00000248015, ENSG00000248117, ENSG00000248161, ENSG00000248180, ENSG00000248200, ENSG00000248245, ENSG00000248347, ENSG00000248668, ENSG00000248687, ENSG00000248764, ENSG00000248840, ENSG00000248854, ENSG00000248895, ENSG00000248924, ENSG00000248977, ENSG00000248996,
ENSG00000249055, ENSG00000249057, ENSG00000249069, ENSG00000249071, ENSG00000249135, ENSG00000249157, ENSG00000249175, ENSG00000249189, ENSG00000249209, ENSG00000249212, ENSG00000249215, ENSG00000249240, ENSG00000249301, ENSG00000249345, ENSG00000249352, ENSG00000249353, ENSG00000249372, ENSG00000249418, ENSG00000249664, ENSG00000249669, ENSG00000249673, ENSG00000249741, ENSG00000249743, ENSG00000249771, ENSG00000249773,
ENSG00000249776, ENSG00000249786, ENSG00000249888, ENSG00000249927, ENSG00000250027, ENSG00000250048, ENSG00000250068, ENSG00000250114, ENSG00000250118, ENSG00000250140, ENSG00000250159, ENSG00000250195, ENSG00000250229, ENSG00000250264, ENSG00000250272, ENSG00000250277, ENSG00000250306, ENSG00000250341, ENSG00000250362, ENSG00000250376, ENSG00000250384, ENSG00000250458, ENSG00000250508, ENSG00000250516, ENSG00000250546,
ENSG00000250574, ENSG00000250602, ENSG00000250644, ENSG00000250662, ENSG00000250666, ENSG00000250678, ENSG00000250716, ENSG00000250761, ENSG00000250815, ENSG00000250906, ENSG00000250910, ENSG00000250938, ENSG00000250980, ENSG00000251015, ENSG00000251050, ENSG00000251111, ENSG00000251131, ENSG00000251291, ENSG00000251301, ENSG00000251334, ENSG00000251361, ENSG00000251374, ENSG00000251396, ENSG00000251401, ENSG00000251437,
ENSG00000251450, ENSG00000251458, ENSG00000251467, ENSG00000251483, ENSG00000251484, ENSG00000251513, ENSG00000251537, ENSG00000251605, ENSG00000251636, ENSG00000251730, ENSG00000251778, ENSG00000251838, ENSG00000252139, ENSG00000252192, ENSG00000252537, ENSG00000252839, ENSG00000252850, ENSG00000253049, ENSG00000253100, ENSG00000253102, ENSG00000253105, ENSG00000253233, ENSG00000253320, ENSG00000253385, ENSG00000253390,
ENSG00000253410, ENSG00000253438, ENSG00000253439, ENSG00000253445, ENSG00000253456, ENSG00000253460, ENSG00000253477, ENSG00000253481, ENSG00000253507, ENSG00000253536, ENSG00000253582, ENSG00000253618, ENSG00000253650, ENSG00000253660, ENSG00000253665, ENSG00000253720, ENSG00000253799, ENSG00000253841, ENSG00000253912, ENSG00000253964, ENSG00000253966, ENSG00000253971, ENSG00000253981, ENSG00000253997, ENSG00000254002,
ENSG00000254014, ENSG00000254034, ENSG00000254037, ENSG00000254088, ENSG00000254099, ENSG00000254182, ENSG00000254213, ENSG00000254223, ENSG00000254262, ENSG00000254273, ENSG00000254286, ENSG00000254333, ENSG00000254418, ENSG00000254427, ENSG00000254454, ENSG00000254507, ENSG00000254512, ENSG00000254569, ENSG00000254635, ENSG00000254727, ENSG00000254728, ENSG00000254732, ENSG00000254733, ENSG00000254758, ENSG00000254780,
ENSG00000254835, ENSG00000254850, ENSG00000254854, ENSG00000254860, ENSG00000254915, ENSG00000255040, ENSG00000255054, ENSG00000255063, ENSG00000255065, ENSG00000255088, ENSG00000255094, ENSG00000255121, ENSG00000255138, ENSG00000255188, ENSG00000255221, ENSG00000255276, ENSG00000255311, ENSG00000255315, ENSG00000255401, ENSG00000255418, ENSG00000255441, ENSG00000255486, ENSG00000255489, ENSG00000255499, ENSG00000255517,
ENSG00000255552, ENSG00000255663, ENSG00000255704, ENSG00000255726, ENSG00000255730, ENSG00000255786, ENSG00000255807, ENSG00000255864, ENSG00000255872, ENSG00000255885, ENSG00000255958, ENSG00000255983, ENSG00000255992, ENSG00000256028, ENSG00000256056, ENSG00000256073, ENSG00000256222, ENSG00000256346, ENSG00000256347, ENSG00000256353, ENSG00000256371, ENSG00000256377, ENSG00000256378, ENSG00000256393, ENSG00000256407,
ENSG00000256448, ENSG00000256500, ENSG00000256566, ENSG00000256594, ENSG00000256630, ENSG00000256632, ENSG00000256742, ENSG00000256745, ENSG00000256825, ENSG00000256851, ENSG00000256879, ENSG00000256948, ENSG00000256950, ENSG00000256966, ENSG00000257012, ENSG00000257065, ENSG00000257097, ENSG00000257135, ENSG00000257139, ENSG00000257155, ENSG00000257221, ENSG00000257289, ENSG00000257303, ENSG00000257327, ENSG00000257345,
ENSG00000257360, ENSG00000257379, ENSG00000257405, ENSG00000257414, ENSG00000257464, ENSG00000257512, ENSG00000257526, ENSG00000257643, ENSG00000257664, ENSG00000257668, ENSG00000257730, ENSG00000257767, ENSG00000257800, ENSG00000257818, ENSG00000257839, ENSG00000257852, ENSG00000257912, ENSG00000257921, ENSG00000258017, ENSG00000258064, ENSG00000258072, ENSG00000258077, ENSG00000258168, ENSG00000258186, ENSG00000258202,
ENSG00000258210, ENSG00000258230, ENSG00000258244, ENSG00000258285, ENSG00000258311, ENSG00000258325, ENSG00000258376, ENSG00000258402, ENSG00000258425, ENSG00000258466, ENSG00000258509, ENSG00000258529, ENSG00000258549, ENSG00000258568, ENSG00000258590, ENSG00000258633, ENSG00000258650, ENSG00000258656, ENSG00000258658, ENSG00000258665, ENSG00000258666, ENSG00000258692, ENSG00000258744, ENSG00000258777, ENSG00000258790,
ENSG00000258796, ENSG00000258809, ENSG00000258895, ENSG00000258973, ENSG00000258982, ENSG00000258983, ENSG00000259021, ENSG00000259053, ENSG00000259080, ENSG00000259088, ENSG00000259140, ENSG00000259171, ENSG00000259179, ENSG00000259235, ENSG00000259238, ENSG00000259251, ENSG00000259265, ENSG00000259308, ENSG00000259318, ENSG00000259320, ENSG00000259378, ENSG00000259404, ENSG00000259405, ENSG00000259425, ENSG00000259433,
ENSG00000259467, ENSG00000259474, ENSG00000259498, ENSG00000259522, ENSG00000259545, ENSG00000259560, ENSG00000259595, ENSG00000259619, ENSG00000259642, ENSG00000259670, ENSG00000259687, ENSG00000259700, ENSG00000259712, ENSG00000259717, ENSG00000259753, ENSG00000259773, ENSG00000259869, ENSG00000259905, ENSG00000259917, ENSG00000259987, ENSG00000260000, ENSG00000260007, ENSG00000260092, ENSG00000260152, ENSG00000260170,
ENSG00000260209, ENSG00000260249, ENSG00000260274, ENSG00000260342, ENSG00000260352, ENSG00000260493, ENSG00000260572, ENSG00000260622, ENSG00000260690, ENSG00000260714, ENSG00000260735, ENSG00000260742, ENSG00000260747, ENSG00000260774, ENSG00000260778, ENSG00000260782, ENSG00000260795, ENSG00000260797, ENSG00000260806, ENSG00000260851, ENSG00000260923, ENSG00000260927, ENSG00000260943, ENSG00000260976, ENSG00000261054,
ENSG00000261092, ENSG00000261147, ENSG00000261190, ENSG00000261423, ENSG00000261471, ENSG00000261559, ENSG00000261574, ENSG00000261575, ENSG00000261595, ENSG00000261604, ENSG00000261617, ENSG00000261647, ENSG00000261702, ENSG00000261717, ENSG00000261761, ENSG00000261779, ENSG00000261823, ENSG00000261832, ENSG00000261884, ENSG00000261886, ENSG00000262304, ENSG00000262408, ENSG00000262471, ENSG00000262583, ENSG00000262619,
ENSG00000262633, ENSG00000262660, ENSG00000262678, ENSG00000262990, ENSG00000263020, ENSG00000263199, ENSG00000263212, ENSG00000263219, ENSG00000263366, ENSG00000263450, ENSG00000263505, ENSG00000263620, ENSG00000263884, ENSG00000264066, ENSG00000264070, ENSG00000264164, ENSG00000264186, ENSG00000264189, ENSG00000264300, ENSG00000264538, ENSG00000264575, ENSG00000264845, ENSG00000265401, ENSG00000265798, ENSG00000266086,
ENSG00000266101, ENSG00000266155, ENSG00000266188, ENSG00000266416, ENSG00000266441, ENSG00000266473, ENSG00000266520, ENSG00000266575, ENSG00000266604, ENSG00000266904, ENSG00000266907, ENSG00000266955, ENSG00000266959, ENSG00000267047, ENSG00000267048, ENSG00000267110, ENSG00000267142, ENSG00000267146, ENSG00000267168, ENSG00000267170, ENSG00000267174, ENSG00000267188, ENSG00000267191, ENSG00000267261, ENSG00000267264,
ENSG00000267268, ENSG00000267282, ENSG00000267322, ENSG00000267325, ENSG00000267389, ENSG00000267402, ENSG00000267404, ENSG00000267471, ENSG00000267477, ENSG00000267518, ENSG00000267532, ENSG00000267552, ENSG00000267561, ENSG00000267630, ENSG00000267634, ENSG00000267658, ENSG00000267676, ENSG00000267693, ENSG00000267751, ENSG00000267858, ENSG00000267905, ENSG00000267920, ENSG00000268015, ENSG00000268293, ENSG00000268357,
ENSG00000268541, ENSG00000268564, ENSG00000268582, ENSG00000268620, ENSG00000268742, ENSG00000268758, ENSG00000268790, ENSG00000268858, ENSG00000268870, ENSG00000269014, ENSG00000269139, ENSG00000269151, ENSG00000269303, ENSG00000269307, ENSG00000269352, ENSG00000269388, ENSG00000269549, ENSG00000269580, ENSG00000269590, ENSG00000269646, ENSG00000269741, ENSG00000269800, ENSG00000269811, ENSG00000269859, ENSG00000269978,
ENSG00000269981, ENSG00000270024, ENSG00000270033, ENSG00000270188, ENSG00000270209, ENSG00000270316, ENSG00000270321, ENSG00000270332, ENSG00000270335, ENSG00000270393, ENSG00000270419, ENSG00000270437, ENSG00000270449, ENSG00000270494, ENSG00000270552, ENSG00000270562, ENSG00000270598, ENSG00000270604, ENSG00000270607, ENSG00000270632, ENSG00000270634, ENSG00000270652, ENSG00000270666, ENSG00000270699, ENSG00000270719,
ENSG00000270739, ENSG00000270849, ENSG00000270861, ENSG00000270865, ENSG00000270874, ENSG00000270975, ENSG00000270982, ENSG00000270986, ENSG00000271072, ENSG00000271099, ENSG00000271109, ENSG00000271159, ENSG00000271235, ENSG00000271322, ENSG00000271350, ENSG00000271362, ENSG00000271421, ENSG00000271430, ENSG00000271537, ENSG00000271573, ENSG00000271576, ENSG00000271625, ENSG00000271664, ENSG00000271677, ENSG00000271741,
ENSG00000271749, ENSG00000271779, ENSG00000271784, ENSG00000271853, ENSG00000271855, ENSG00000271888, ENSG00000271889, ENSG00000271991, ENSG00000272081, ENSG00000272172, ENSG00000272180, ENSG00000272192, ENSG00000272205, ENSG00000272277, ENSG00000272346, ENSG00000272383, ENSG00000272407, ENSG00000272443, ENSG00000272459, ENSG00000272508, ENSG00000272524, ENSG00000272645, ENSG00000272647, ENSG00000272660, ENSG00000272662,
ENSG00000272693, ENSG00000272741, ENSG00000272752, ENSG00000272762, ENSG00000272800, ENSG00000272869, ENSG00000272896, ENSG00000272911, ENSG00000272989, ENSG00000273004, ENSG00000273046, ENSG00000273084, ENSG00000273217, ENSG00000273234, ENSG00000273249, ENSG00000273269, ENSG00000273536, ENSG00000273537, ENSG00000273623, ENSG00000273654, ENSG00000273674, ENSG00000273677, ENSG00000273736, ENSG00000273885, ENSG00000273908,
ENSG00000274059, ENSG00000274075, ENSG00000274127, ENSG00000274321, ENSG00000274353, ENSG00000274503, ENSG00000274584, ENSG00000274647, ENSG00000274716, ENSG00000275012, ENSG00000275138, ENSG00000275146, ENSG00000275320, ENSG00000275589, ENSG00000275645, ENSG00000275673, ENSG00000275674, ENSG00000275784, ENSG00000275871, ENSG00000275905, ENSG00000275939, ENSG00000276015, ENSG00000276058, ENSG00000276304, ENSG00000276332,
ENSG00000276400, ENSG00000276494, ENSG00000276738, ENSG00000276928, ENSG00000276991, ENSG00000277035, ENSG00000277072, ENSG00000277119, ENSG00000277324, ENSG00000277444, ENSG00000277447, ENSG00000277469, ENSG00000277509, ENSG00000277527, ENSG00000277576, ENSG00000277583, ENSG00000277715, ENSG00000277782, ENSG00000277867, ENSG00000277916, ENSG00000277922, ENSG00000277968, ENSG00000278013, ENSG00000278040, ENSG00000278077,
ENSG00000278102, ENSG00000278200, ENSG00000278218, ENSG00000278441, ENSG00000278572, ENSG00000278616, ENSG00000278638, ENSG00000278773, ENSG00000278813, ENSG00000278822, ENSG00000278860, ENSG00000278922, ENSG00000278952, ENSG00000278958, ENSG00000278982, ENSG00000278988, ENSG00000278999, ENSG00000279015, ENSG00000279023, ENSG00000279034, ENSG00000279044, ENSG00000279061, ENSG00000279063, ENSG00000279071, ENSG00000279075,
ENSG00000279086, ENSG00000279095, ENSG00000279096, ENSG00000279127, ENSG00000279130, ENSG00000279138, ENSG00000279140, ENSG00000279142, ENSG00000279163, ENSG00000279164, ENSG00000279166, ENSG00000279212, ENSG00000279227, ENSG00000279235, ENSG00000279276, ENSG00000279310, ENSG00000279333, ENSG00000279346, ENSG00000279354, ENSG00000279376, ENSG00000279387, ENSG00000279394, ENSG00000279401, ENSG00000279410, ENSG00000279422,
ENSG00000279429, ENSG00000279432, ENSG00000279446, ENSG00000279454, ENSG00000279488, ENSG00000279518, ENSG00000279522, ENSG00000279525, ENSG00000279533, ENSG00000279538, ENSG00000279559, ENSG00000279584, ENSG00000279589, ENSG00000279590, ENSG00000279593, ENSG00000279602, ENSG00000279613, ENSG00000279621, ENSG00000279641, ENSG00000279653, ENSG00000279663, ENSG00000279699, ENSG00000279713, ENSG00000279733, ENSG00000279742,
ENSG00000279744, ENSG00000279778, ENSG00000279779, ENSG00000279792, ENSG00000279799, ENSG00000279814, ENSG00000279819, ENSG00000279821, ENSG00000279827, ENSG00000279883, ENSG00000279885, ENSG00000279889, ENSG00000279901, ENSG00000279925, ENSG00000279926, ENSG00000279971, ENSG00000279976, ENSG00000280037, ENSG00000280048, ENSG00000280051, ENSG00000280063, ENSG00000280115, ENSG00000280138, ENSG00000280142, ENSG00000280144,
ENSG00000280159, ENSG00000280161, ENSG00000280184, ENSG00000280211, ENSG00000280226, ENSG00000280241, ENSG00000280265, ENSG00000280283, ENSG00000280299, ENSG00000280302, ENSG00000280303, ENSG00000280319, ENSG00000280320, ENSG00000280327, ENSG00000280365, ENSG00000280416, ENSG00000280423, ENSG00000280530, ENSG00000280603, ENSG00000280817, ENSG00000280828, ENSG00000280987, ENSG00000281010, ENSG00000281501, ENSG00000281620,
ENSG00000281635, ENSG00000281674, ENSG00000281808, ENSG00000281873, ENSG00000281883, ENSG00000282206, ENSG00000282682, ENSG00000282840, ENSG00000282870, ENSG00000282949, ENSG00000283064, ENSG00000283189, ENSG00000283202, ENSG00000283208, ENSG00000283219, ENSG00000283263, ENSG00000283273, ENSG00000283332, ENSG00000283354, ENSG00000283366, ENSG00000283368, ENSG00000283382, ENSG00000283412, ENSG00000283422, ENSG00000283436,
ENSG00000283483, ENSG00000283485, ENSG00000283515, ENSG00000283525, ENSG00000283563, ENSG00000283580, ENSG00000283586, ENSG00000283619, ENSG00000283620, ENSG00000283657, ENTPD3-AS1, ENTPD4, ENTPD5, ENTPD6, ENTR1, ENTREP1, ENTREP3, EOGT, EOLA1, EOLA1-DT, EOLA2, EOLA2-DT, EP300, EP400P1, EPAS1,
EPB41, EPB41L1, EPB41L2, EPB41L4B, EPC1, EPC1-AS1, EPC2, EPG5, EPHA1, EPHA10, EPHB2, EPHB4, EPHB6, EPHX2, EPHX4, EPIC1, EPM2AIP1, EPN3, EPOR, EPRS1, EPS8, EPS8L2, EPSTI1, ERAP1, ERAP2,
ERBB3, ERBB4, ERBIN, ERC1, ERC2, ERCC1, ERCC2, ERCC3, ERCC4, ERCC6, ERCC6L2-AS1, ERCC8, ERGIC2, ERGIC3, ERI1, ERI3, ERICH2, ERLIN1, ERLIN2, ERMAP, ERMARD, ERMN, ERN1, ERO1B, ERVFRD-1,
ERVH48-1, ERVK3-1, ESAM, ESAM-AS1, ESCO1, ESPL1, ESPN, ESR2, ESRP2, ESRRB, ESRRG, ESYT1, ETFA, ETFB, ETFBKMT, ETNK2, ETNPPL, ETS2, ETV1, ETV2, ETV5, ETV6, EVI2B, EVI5, EVL,
EWSR1, EXD2, EXD3, EXO1, EXOC3L2, EXOC4, EXOC5, EXOC6, EXOC6B, EXOC7, EXOSC3, EXOSC7, EXOSC8, EXOSC9, EXPH5, EXTL1, EXTL3, EYA1, EYA2, EYA3, EYS, EZH1, EZH2, EZR, EZR-AS1,
F10, F11-AS1, F12, F13B, F2R, F2RL3, F3, F5, F7, FAABTP, FAAP20, FABP5P3, FABP6, FADS1, FADS2, FADS6, FAH, FAHD2A, FAIM, FAIM2, FAM107B, FAM114A1, FAM114A2, FAM117A, FAM117B,
FAM133B, FAM133FP, FAM135B, FAM13A, FAM13B, FAM149B1, FAM151B, FAM151B-DT, FAM161B, FAM168A, FAM169BP, FAM171A2, FAM174C, FAM177B, FAM178B, FAM185A, FAM187A, FAM193A, FAM193B, FAM194C, FAM20A, FAM20B, FAM20C, FAM217A, FAM219A,
FAM220A, FAM222B, FAM227A, FAM227B, FAM234A, FAM41C, FAM76B, FAM78A, FAM86C1P, FAM86GP, FAM89A, FAM8A1, FAM91A1, FAM95C, FAM9B, FAN1, FANCA, FANCD2, FANCE, FANCG, FANCI, FANCL, FANCM, FAP, FARP1,
FARP2, FARS2, FARSB, FASN, FASTK, FASTKD5, FAT2, FAU, FAXDC2, FBF1, FBH1, FBL, FBN1, FBRS, FBRSL1, FBXL12, FBXL13, FBXL16, FBXL17, FBXL18, FBXL2, FBXL5, FBXL9P, FBXO2, FBXO21,
FBXO22, FBXO24, FBXO27, FBXO3, FBXO31, FBXO34, FBXO38, FBXO4, FBXO44, FBXO46, FBXO48, FBXO5, FBXO7, FBXO8, FBXO9, FBXW7, FBXW8, FCAMR, FCER2, FCGR2A, FCHO1, FCMR, FCN3, FCRLB, FDPS,
FDPSP1, FDPSP6, FDPSP8, FDXACB1, FDXR, FEM1B, FEN1, FER1L4, FER1L6-AS1, FERMT2, FERRY3, FETUB, FEZ2, FFAR2, FGD5-AS1, FGD6, FGF10, FGF12, FGFR1, FGFR1OP2, FGFR3, FGGY, FHAD1, FHIP1A, FHIP1A-DT,
FHIP2B, FHIT, FHL1, FHL3, FHOD1, FIBP, FICD, FIGNL2-DT, FIP1L1, FIRRE, FIRRM, FIS1, FIZ1, FKBP2, FKBP7, FKBP8, FKRP, FKTN, FKTN-AS1, FLACC1, FLII, FLJ30679, FLJ46284, FLNA, FLOT2,
FLVCR1, FLYWCH1, FMC1, FMC1-LUC7L2, FMN2, FMNL1-AS1, FMNL2, FMNL3, FMO4, FMO5, FMO7P, FMO9P, FN1, FN3KRP, FNBP1, FNBP4, FNDC3A, FNDC3B, FNIP1, FNIP2, FNTA, FOCAD, FOCAD-AS1, FOLR2, FOS,
FOSB, FOXD3, FOXD3-AS1, FOXJ3, FOXK2, FOXL2, FOXL2NB, FOXM1, FOXN1, FOXN3P1, FOXO3, FOXP1, FOXP2, FOXP4, FOXP4-AS1, FOXRED1, FOXRED2, FP565171.1, FPGS, FPR1, FPR2, FRA10AC1, FRAT1, FREM1, FREY1,
FRG1BP, FRG1HP, FRG2IP, FRG2KP, FRK, FRMD4A, FRMD5, FRRS1, FRS2, FRS3, FRY, FRYL, FSAF1, FSCN1, FSD1, FSHR, FSIP2, FSTL3, FTCD, FTCDNL1, FTH1P10, FTL, FTO, FTSJ1, FTSJ3,
FTX, FUBP1, FUCA1, FUNDC2, FURIN, FUT1, FUT5, FXR2, FXYD3, FYB1, FZD1, FZD2, FZD7, FZR1, G2E3, G2E3-AS1, G3BP1, G3BP2, G6PC3, GAA, GAB2, GAB3, GABARAP, GABARAPL2, GABBR1,
GABPA, GABPB1, GABPB2, GABRA2, GABRB3, GABRE, GABRG3-AS1, GABRP, GAD1, GAK, GAL3ST3, GALC, GALK1, GALK2, GALNS, GALNT1, GALNT11, GALNT12, GALNT15, GALNT2, GALNT3, GALNT6, GALNT7, GALNTL6, GAN,
GANAB, GANC, GAPDHP57, GAPVD1, GAR1, GAREM1, GARIN1A, GARIN5A, GARNL3, GARS1P1, GART, GATA6-AS1, GATAD1, GATAD2A, GATAD2B, GATD1, GATD1-DT, GATM, GBA1LP, GBA2, GBE1, GBGT1, GBP2, GBP3, GBX2-AS1,
GCAT, GCC2, GCFC2, GCGR, GCHFR, GCN1, GCNT1, GCNT2, GCNT2P1, GCNT3, GCSAML, GDAP1, GDAP2, GDF15, GDF9, GDI2, GDPD1, GEMIN4, GEMIN6, GET1, GET3, GET4, GFI1, GFI1B, GFM1

Factor: NUP98 (nucleoporin 98 and 96 precursor)
